# L-idonate catabolic process

Organism: Escherichia coli K-12
Source: Gene Ontology annotations
Aspect: biological process
Evidence codes: IBA biological aspect of ancestor; IEA electronic annotation; IEP expression pattern; IMP mutant phenotype

The chemical reactions and pathways resulting in the breakdown of L-idonate, the anion of idonic acid, an aldonic acid derived from L-idose, an aldohexose which is epimeric with D-glucose.

Genes annotated directly (4):
- idnT (L-idonate/5-ketogluconate/gluconate transporter): involved in, IEA
- idnD (L-idonate 5-dehydrogenase): acts upstream of or within, IMP PMID:9658018 | involved in, IBA; IEA
- idnK (D-gluconate kinase, thermosensitive): acts upstream of or within, IMP PMID:14973046 | involved in, IEA
- idnO (5-keto-D-gluconate 5-reductase): acts upstream of or within, IEP PMID:9658018 | involved in, IEA

Identifier: GO:0046183
Synonyms: L-idonate breakdown; L-idonate catabolism; L-idonate degradation
Parent terms: is a carbohydrate catabolic process; is a aldonic acid catabolic process
